# Nummular pigmentation of the retina

Organism: Homo sapiens
Source: Human Phenotype Ontology gene annotations

Clumped pigmentary changes of nummular appearance (i.e., thought to resemble the shape of a coin or multiple coins stuck together) at the level of the retinal pigment epithelium.

Genes with this phenotype in their diseases (5):
- CHM (CHM Rab escort protein): choroideremia (OMIM:303100, 1/4)
- CRB1 (crumbs cell polarity complex component 1): Leber congenital amaurosis 8 (OMIM:613835, 10/17)
- KIAA1549 (KIAA1549): retinitis pigmentosa 86 (OMIM:618613, 3/3)
- NRL (neural retina leucine zipper): enhanced S-cone syndrome 2 (OMIM:621371, 1/1)
- RPE65 (retinoid isomerohydrolase RPE65): retinitis pigmentosa 87 with choroidal involvement (OMIM:618697)

Identifier: HP:0030505
Synonyms: Nummular pigmentation of the fundus
Parent terms: is a Abnormal retinal pigmentation
